microRNA set: OSBPL9
Species: Homo sapiens
Database: miEAA, NPInter mature

microRNAs (72):
hsa-miR-1-3p hsa-miR-103b hsa-miR-1178-3p hsa-miR-1179 hsa-miR-1185-5p hsa-miR-1237-3p hsa-miR-1256 hsa-miR-125a-3p hsa-miR-133a-3p hsa-miR-133b hsa-miR-141-3p hsa-miR-146a-3p hsa-miR-146b-3p hsa-miR-147a hsa-miR-154-3p hsa-miR-155-3p hsa-miR-181c-3p hsa-miR-182-3p hsa-miR-187-3p hsa-miR-1914-3p hsa-miR-198 hsa-miR-206 hsa-miR-21-3p hsa-miR-2110 hsa-miR-218-1-3p
hsa-miR-219a-2-3p hsa-miR-223-3p hsa-miR-29a-3p hsa-miR-3122 hsa-miR-3163 hsa-miR-3189-3p hsa-miR-3199 hsa-miR-326 hsa-miR-330-3p hsa-miR-33b-3p hsa-miR-362-3p hsa-miR-373-3p hsa-miR-380-3p hsa-miR-382-3p hsa-miR-4277 hsa-miR-4297 hsa-miR-4305 hsa-miR-4310 hsa-miR-4314 hsa-miR-432-3p hsa-miR-4330 hsa-miR-450b-3p hsa-miR-488-3p hsa-miR-489-3p hsa-miR-498-5p
hsa-miR-500b-5p hsa-miR-501-3p hsa-miR-509-3p hsa-miR-511-5p hsa-miR-512-3p hsa-miR-513a-3p hsa-miR-516b-3p hsa-miR-518c-3p hsa-miR-519a-3p hsa-miR-519b-3p hsa-miR-519c-3p hsa-miR-526b-3p hsa-miR-541-3p hsa-miR-556-3p hsa-miR-567 hsa-miR-578 hsa-miR-580-3p hsa-miR-593-3p hsa-miR-613 hsa-miR-622 hsa-miR-628-3p hsa-miR-769-3p
